# ventral oblique extraocular muscle

Organism: Danio rerio
Source: Alliance of Genome Resources curated wild-type expression
Aspect: zebrafish anatomy

Extraocular muscle that inserts at the scleral-corneal junction on the ventral side of the eye.  The insertion point of the ventral oblique and the ventral rectus overlap in adult fish.  All the oblique extraocular muscles originate together from the anterior ethmoid plate.  The ventral oblique is innervated by the oculomotor nerve.

Genes expressed here (10):
- smyd1b (SET and MYND domain containing 1b): (Larval:Day 5, RNA in situ) PMID:17048253
- myf5 (myogenic factor 5): (Larval:Protruding-mouth, RNA in situ) PMID:19409884; (Hatching:Long-pec, RNA in situ) PMID:19409884; 7 more
- myhz2 (myosin, heavy polypeptide 2, fast muscle specific): (Larval:Day 4, RNA in situ) PMID:23165295
- myog (myogenin): (Hatching:Long-pec, RNA in situ) PMID:19409884; (Pharyngula:Prim-25, RNA in situ) PMID:17007832
- myod1 (myogenic differentiation 1): (Hatching:Long-pec, RNA in situ) PMID:19409884
- six1b (SIX homeobox 1b): (Larval:Protruding-mouth, RNA in situ) PMID:19409884
- actn2b (actinin, alpha 2b): (Larval:Day 4, RNA in situ) PMID:19842183
- thbs4b (thrombospondin 4b): (Larval:Protruding-mouth, immunohistochemistry) PMID:24941943
- met (MET proto-oncogene, receptor tyrosine kinase): (Hatching:Long-pec, RNA in situ) PMID:17007832; (Pharyngula:High-pec, RNA in situ) PMID:17007832; 1 more
- tnni1b (troponin I type 1b (skeletal, slow)): (Larval:Day 4, RNA in situ) PMID:19602390; (Larval:Protruding-mouth, RNA in situ) PMID:19602390

Identifier: ZFA:0000861
Synonyms: inferior oblique muscle; ventral oblique extraocular muscles
Parent terms: is a muscle; part of extraocular musculature
